Organism: Drosophila melanogaster
Source: FlyBase phenotype annotations (phenotypic class, or the anatomical structure affected)

Genes whose perturbation gives this phenotype (51):
- Pvf2 (PDGF- and VEGF-related factor 2): Pvf2<c06947> PMID:18284659
- Sara (Smad anchor for receptor activation): Sara<12> PMID:24803650
- cic (capicua): cic<fet-U6> (somatic clone) PMID:26683696
- Diedel (diedel): Diedel<Δ1> PMID:35522719
- RpS3 (Ribosomal protein S3): RpS3<1> PMID:30947023; RpS3<2> PMID:30947023
- Egfr (Epidermal growth factor receptor): Egfr<f24> (somatic clone) PMID:21167805; Egfr<f24> (somatic clone, conditional) PMID:21167805
- ovo (ovo): ovo<D1> (nutrition conditional) PMID:37941770
- EMC1 (ER membrane protein complex subunit 1): EMC1<BG02000> (somatic clone) PMID:38031990
- sina (seven in absentia): sina<2> (somatic clone) PMID:29276156; sina<3> (somatic clone) PMID:29276156
- Chpf (Chondroitin polymerizing factor): Chpf<424> PMID:40343906
- pygo (pygopus): pygo<S123> (cell non-autonomous, somatic clone) PMID:27190037; pygo<S123> (somatic clone) PMID:27190037
- Src42A (Src oncogene at 42A): Src42A<k10108> (conditional) PMID:24788409
- EMC3 (ER membrane protein complex subunit 3): EMC3<e02662> (somatic clone) PMID:38031990
- Vha16-1 (Vacuolar H[+] ATPase 16kD subunit 1): Vha16-1<m2> PMID:26436771; Vha16-1<EP2372> PMID:26436771
- drd (drop dead): drd<MI15121-TG4.1> PMID:29371099; drd<lwf> PMID:29371099; drd<1> PMID:29371099
- Ras85D (Ras oncogene at 85D): Ras85D<V12.UAS> (somatic clone) PMID:23570874; Ras85D<ΔC40B> (somatic clone) PMID:21167805
- PGRP-LB (Peptidoglycan recognition protein LB): PGRP-LB<PCΔ10A> (conditional) PMID:29398649; PGRP-LB<Δ> (conditional) PMID:29398649; PGRP-LB<PCΔ6A> (conditional) PMID:29398649
- Chsy (Chondroitin sulfate synthase): Chsy<2> PMID:40343906
- Delta (delta): Delta<RevF10> PMID:17303754
- Tnks (tankyrase): Tnks<19> (somatic clone) PMID:27190037; Tnks<19> (cell non-autonomous, somatic clone) PMID:27190037
- vig (vasa intronic gene): vig<d65-72> PMID:41144510
- CG12744 (uncharacterized protein): CG12744<GE13306> PMID:29074370
- Cat (Catalase): Cat<n1> PMID:18284659
- pnt (pointed): pnt<Δ88> (somatic clone) PMID:26683696
- Sap-r (Saposin-related): Sap-r<2.2> PMID:28389479
- neur (neuralized): neur<11> PMID:17303754
- Wee1 (Wee1 kinase): Wee1<ES1> PMID:33207203
- EcR (Ecdysone receptor): EcR<RNAi.hs.PL> PMID:10985382
- Burs (Bursicon): Burs<Z5569> PMID:24814146; Burs<Z1091> PMID:24814146
- Acbp6 (Acyl-CoA binding protein 6): Acbp6<Δ1> (conditional) PMID:37989752
- N (Notch): N<l1N-B> PMID:22522699; N<55e11> PMID:17303754; N<Mcd1> PMID:22522699; 3 more
- Hinfp (Histone H4 transcription factor): Hinfp<B> (somatic clone) PMID:34620709; Hinfp<2> (somatic clone) PMID:34620709
- rk (rickets): rk<1> PMID:24814146
- Gfat2 (Glutamine:fructose-6-phosphate aminotransferase 2): Gfat2<Δ1> (somatic clone) PMID:30220570
- Atg101 (Autophagy-related 101): Atg101<6h> PMID:30760524
- bbg (big bang): bbg<B211> PMID:23378635
- upd3 (unpaired 3): upd3<Δ> (conditional) PMID:29587144; upd3<Δ> PMID:40811058
- dor (deep orange): dor<8>
- Hand (hand): Hand<173> PMID:17904115
- Sox21a (Sox21a): Sox21a<JC2> PMID:27187149; Sox21a<JC1> (progressive) PMID:27187149; Sox21a<JC1> (somatic clone) PMID:27187149
- Ogg1 (8-oxoguanine DNA glycosylase): Ogg1<f08013> PMID:26119662; Ogg1<f08013> PMID:30947023; Ogg1<f01384> PMID:26119662
- Su(H) (Suppressor of Hairless): Su(H)<del47> PMID:17303754
- mir-bft (bereft): mir-bft<Δ263a> PMID:28017617
- Lam (Lamin): Lam<9> (pharate adult stage) PMID:15996653; Lam<14> (pharate adult stage) PMID:15996653
- vig2 (vig2): vig2<PL00470> PMID:41144510; vig2<Gd59-75> PMID:41144510
- Myt1 (Myt1): Myt1<1> PMID:33207203
- PXo (P[[i]]-sensitive XPR1 orthologue): PXo<PL00048> (somatic clone) PMID:37138087
- AGO2 (Argonaute 2): AGO2<414> PMID:41144510
- Pxn (Peroxidasin): Pxn<11> PMID:38000777
- Loxl2 (Lysyl oxidase-like 2): Loxl2<MI06311> (conditional) PMID:40811058
- Nazo (nazo): Nazo<KO> PMID:38335241

Further genes annotated to more specific terms (83):
- scb (scab)
- mir-958 (mir-958 stem loop)
- wts (warts)
- tkv (thickveins)
- CG6420 (uncharacterized protein)
- scny (scrawny)
- bun (bunched)
- brm (brahma)
- aux (auxilin)
- key (kenny)
- yki (yorkie)
- mir-34 (mir-34 stem loop)
- Apc (APC-like)
- PGRP-SD (Peptidoglycan recognition protein SD)
- trr (trithorax-related)
- Tao (Tao)
- ct (cut)
- Snx16 (Sorting nexin 16)
- Usp12-46 (Ubiquitin-specific protease 12/46)
- rhea (rhea)
- CG32547 (uncharacterized protein)
- Sulf1 (Sulfated)
- Ilk (Integrin linked kinase)
- rumi (rumi)
- PGRP-LC (Peptidoglycan recognition protein LC)
- Nrg (Neuroglian)
- cad (caudal)
- pie (pineapple eye)
- Rnf146 (Ring finger protein 146)
- TER94 (Transitional endoplasmic reticulum 94)
- Mad (Mothers against dpp)
- Der-1 (Derlin-1)
- dind (diamond)
- mtd (mustard)
- LanA (Laminin A)
- GATAe (GATAe)
- sav (salvador)
- phyl (phyllopod)
- SH3PX1 (SH3 and PX domain containing 1)
- Gmd (GDP-mannose 4,6-dehydratase)
- Phb2 (Prohibitin 2)
- CG9062 (uncharacterized protein)
- gig (gigas)
- Uvrag (UV-resistance associated gene)
- Ret (Ret oncogene)
- spen (split ends)
- Cip4 (Cdc42-interacting protein 4)
- Atg16 (Autophagy-related 16)
- Sox100B (Sox100B)
- PEK (pancreatic eIF-2alpha kinase)
- Madm (MLF1-adaptor molecule)
- Tsc1 (Tsc1)
- mei-41 (meiotic 41)
- Dronc (Death regulator Nedd2-like caspase)
- Hr96 (Hormone receptor-like in 96)
- ecd (ecdysoneless)
- Axn (Axin)
- Ets21C (Ets at 21C)
- BubR1 (Bub1-related kinase)
- ebd1 (earthbound 1)
- dsh (dishevelled)
- Atg9 (Autophagy-related 9)
- Pngl (PNGase-like)
- Rel (Relish)
- arr (arrow)
- Pvr (PDGF- and VEGF-receptor related)
- Raf (Raf oncogene)
- lin-28 (lin-28)
- HDAC6 (Histone deacetylase 6)
- da (daughterless)
- H (Hairless)
- sxc (super sex combs)
- Dredd (Death related ced-3/Nedd2-like caspase)
- hpo (hippo)
- Dad (Daughters against dpp)
- Targ (Tarag)
- Phb1 (Prohibitin 1)
- put (punt)
- mew (multiple edematous wings)
- CkIalpha (Casein kinase Ialpha)
- ft (fat)
- kis (kismet)
- mys (myospheroid)

Phenotype: adult midgut
The middle region of the adult alimentary canal, the epithelium of which is lined with peritrophic membrane rather than chitinous intima as for the foregut and hindgut. The radius along the midgut is not uniform, with 6 major constrictions delimiting 6 regions (R0-R5). The anterior midgut (R1-R2) functions in absorption, the posterior (R4-R5) plays a role in reabsorption, and the middle acidic region (R3), which contains the copper cells (adult cuprophilic cell), in secretion and absorption.
Identifier: FBbt:00003138
Synonyms: adult ventriculus
Parent terms: is a midgut; part of adult gut
Child terms with annotated genes: adult midgut muscle cell (3); adult peritrophic membrane (2); adult midgut epithelium (100); adult midgut region (14)
